# GJA1

Organism: Homo sapiens
Source: Enrichr library BioPlex 2017
Set type: proteins that physically interact with the named protein or belong to its complex
Resource: http://bioplex.hms.harvard.edu/

Genes (16):
- ZACN (zinc activated ion channel)
- TMPRSS3 (transmembrane serine protease 3)
- FSHR (follicle stimulating hormone receptor)
- SLC39A4 (solute carrier family 39 member 4)
- STXBP1 (syntaxin binding protein 1)
- HTR3C (5-hydroxytryptamine receptor 3C)
- NT5E (5'-nucleotidase ecto)
- B3GNT1
- HTR3A (5-hydroxytryptamine receptor 3A)
- STXBP2 (syntaxin binding protein 2)
- GPR21 (G protein-coupled receptor 21)
- STS (steroid sulfatase)
- DPEP1 (dipeptidase 1)
- UPK1A (uroplakin 1A)
- SLC39A12 (solute carrier family 39 member 12)
- ADGRG5 (adhesion G protein-coupled receptor G5)
